Organism: Xenopus tropicalis
Source: Gene Ontology annotations
Aspect: molecular function
Evidence codes: IEA electronic annotation

Genes annotated directly (3):
- XB5816429 (provisional ortholog of mitochondrial trans-2-enoyl-CoA reductase): enables, IEA
- fasn (fatty acid synthase): enables, IEA
- mecr (mitochondrial trans-2-enoyl-CoA reductase): enables, IEA

GO term: enoyl-[acyl-carrier-protein] reductase (NADPH) activity
Catalysis of the reaction: a 2,3-saturated acyl-[ACP] + NADP+ = a (2E)-enoyl-[ACP] + H+ + NADPH.
Identifier: GO:0141148
Parent terms: is a enoyl-[acyl-carrier-protein] reductase [NAD(P)H] activity
